Organism: Drosophila melanogaster
Source: Alliance of Genome Resources curated wild-type expression

Genes expressed here (8):
- ct (cut): (embryonic stage 16, immunohistochemistry) PMID:12654247
- dar1 (dendritic arbor reduction 1): (embryonic stage 13, immunohistochemistry) PMID:21368042
- gcm (glial cells missing): (embryonic stage 12, transcript expression) PMID:11973271
- nompC (no mechanoreceptor potential C): (larval stage, in situ reporter) PMID:20696376
- nub (nubbin): (embryonic stage 12, transcript expression) PMID:11973271; (embryonic stage 16, transcript expression) PMID:11973271; 3 more
- pdm2 (POU domain protein 2): (embryonic stage 13, RNA in situ) PMID:1685891; (embryonic stage 12, RNA in situ) PMID:1685891
- RluA-1 (RluA pseudouridine synthase 1): (third instar larval stage, in situ reporter) PMID:33028630
- robo1 (roundabout 1): (embryonic stage, immunohistochemistry) PMID:12526771

Structure: abdominal dorsal bipolar neuron dbp
Bipolar dendrite neuron in the dorsal sensory cluster of larval abdominal segments 1-7. It emits two longitudinal dendritic branches along dorsal acute muscle 3 (Williams and Shepherd, 1999), and fasciculates with the intersegmental nerve (Campos-Ortega and Hartenstein, 1997). It is a proprioceptor neuron (Heckscher et al., 2015). It has a large number of output synapses to A02a neurons (Schneider-Mizell et al., 2016) and also provides input to Jaam1 and Jaam3 neurons (Heckscher et al., 2015). It is cholinergic (Heckman and Doe, 2022).
Identifier: FBbt:00002442
Parent terms: is a abdominal dorsal multidendritic neuron; is a dorsal bipolar neuron dbp; is a larval cholinergic neuron
